# mitochondrial unfolded protein response (GO:0034514)

Organism: Caenorhabditis elegans
Source: WormEnrichr library GO Biological Process 2018
Set type: genes annotated to a Gene Ontology biological process

Genes (10):
atfs-1, hsp-6, hsp-60, spg-7, gcn-2, ubl-5, dve-1, lin-65, haf-1, clpp-1
